POLR2L
Homo sapiens, Harmonizome dataset Pathway Commons Protein-Protein Interactions

polymerase (RNA) II (DNA directed) polypeptide L, 7.6kDa. This gene encodes a subunit of RNA polymerase II, the polymerase responsible for synthesizing messenger RNA in eukaryotes. The product of this gene contains four conserved cysteines characteristic of an atypical zinc-binding domain. Like its counterpart in yeast, this subunit may be shared by the other two DNA-directed RNA polymerases. [provided by RefSeq, Jul 2008] (NCBI Entrez Gene Database, 5441)

Link: http://www.ncbi.nlm.nih.gov/gene/5441
Set type: interacting protein
Association: protein-protein associations from low-throughput or high-throughput protein-protein interaction data
Measurement: association by data aggregation

Genes (203):
ACIN1 AFF1 AFF4 AHCTF1 AIFM1 ANAPC1 ANAPC2 ANAPC5 BAG2 BRCA1 CCAR1 CCDC85B CCN3 CCNC CCNH CCNT1 CCNT2 CCT3 CDC23 CDK19 CDK7 CDK8 CDK9 CHD9 CHEK2
CHUK CMSS1 CUL1 DCD DDB1 DDX20 DDX21 DDX31 DDX39B DDX3X DDX50 DDX52 DICER1 DIMT1 DNAJA1 DNALI1 DNM2 EAF1 EAF2 EEF1A1 EIF4A1 ELL ELL2 ERCC1 ERCC2
ERCC3 ERCC4 ERCC5 ERCC6 ERCC8 EXOC4 EXOSC5 FBL FBXW11 GCN1 GPN3 GTF2H1 GTF2H2 GTF2H3 GTF2H4 HAUS7 HCFC1 HDAC6 HNRNPM HSPA1L HSPA9 HSPD1 IKBKB IKBKG INTS5
INTS6 IPO4 IQGAP2 KANSL3 KPNA2 KPNA4 LMNA LRPPRC LUC7L3 MCC MED1 MED10 MED11 MED12 MED13 MED13L MED14 MED15 MED16 MED17 MED18 MED19 MED20 MED21 MED22
MED23 MED24 MED25 MED26 MED27 MED28 MED29 MED30 MED31 MED4 MED6 MED7 MED8 MED9 METTL3 MNAT1 MTIF2 MYBBP1A NELFE NFIA NFIB NFIC NFIX NFKB1 NFKB2
NFKBIB NOC4L NOL8 NOLC1 NONO NOP56 NOP58 NPM1 NUMA1 P3H1 P4HB PDCD2 PNN POLR1A POLR1B POLR1C POLR1D POLR1E POLR1G POLR2A POLR2B POLR2C POLR2D POLR2E POLR2F
POLR2G POLR2H POLR2I POLR2J POLR2K PPIG PRP4K PRPF19 PTBP1 RANGAP1 RASAL2 RBM39 RECQL5 REL RELA RNPS1 RPAP2 RSL1D1 RUVBL1 SKP1 SMC4 SMN2 SNRPD1 SNX7 SRSF3
SSB SSRP1 SUPT16H TAF1 TAF10 TAF15 TAF2 TAF4 TAF4B TAF5 TAF6 TAF7 TARDBP TCEA1 TCOF1 TMLHE TMPO TRMT112 TTN U2SURP UBB UBC UBR5 UBTF XAB2
ZBTB9 ZCCHC10 ZNF281
